microRNA set: detection of light stimulus involved in visual perception (GO:0050908)
Species: Homo sapiens
Database: miEAA, GO Annotations indirect mature

microRNAs (154):
hsa-miR-7158-3p, hsa-miR-222-3p, hsa-miR-32-5p, hsa-miR-6746-5p, hsa-miR-103b, hsa-miR-376a-5p, hsa-miR-125b-5p, hsa-miR-4726-3p, hsa-miR-4793-3p, hsa-miR-7157-5p, hsa-miR-3675-3p, hsa-miR-16-5p, hsa-miR-6853-3p, hsa-miR-513b-5p, hsa-miR-1288-5p, hsa-miR-5787, hsa-miR-485-5p, hsa-miR-4749-5p, hsa-miR-4779, hsa-miR-4722-3p, hsa-miR-4423-5p, hsa-miR-493-5p, hsa-miR-367-5p, hsa-miR-3612, hsa-miR-6849-3p,
hsa-miR-615-3p, hsa-miR-3135b, hsa-miR-6848-3p, hsa-miR-4695-5p, hsa-miR-15b-5p, hsa-miR-6506-5p, hsa-miR-5698, hsa-miR-616-5p, hsa-miR-3190-5p, hsa-miR-494-3p, hsa-miR-6771-5p, hsa-miR-424-5p, hsa-miR-4317, hsa-miR-9-5p, hsa-miR-504-3p, hsa-miR-497-5p, hsa-miR-6884-5p, hsa-miR-455-3p, hsa-miR-7151-3p, hsa-miR-4684-5p, hsa-miR-4649-3p, hsa-miR-484, hsa-miR-134-5p, hsa-miR-6504-3p, hsa-miR-372-5p,
hsa-miR-548an, hsa-miR-3663-5p, hsa-miR-1225-3p, hsa-miR-6825-5p, hsa-miR-7160-5p, hsa-miR-498-5p, hsa-miR-6086, hsa-miR-6777-5p, hsa-miR-195-5p, hsa-miR-6778-3p, hsa-miR-4524b-5p, hsa-miR-3714, hsa-miR-6727-3p, hsa-miR-940, hsa-miR-4680-5p, hsa-miR-150-5p, hsa-miR-3178, hsa-miR-6838-5p, hsa-miR-203b-3p, hsa-miR-376b-3p, hsa-miR-1267, hsa-miR-6501-5p, hsa-miR-6516-5p, hsa-miR-4768-3p, hsa-miR-6511a-5p,
hsa-miR-146a-5p, hsa-miR-6893-5p, hsa-miR-377-5p, hsa-miR-6747-3p, hsa-miR-6889-5p, hsa-miR-3118, hsa-miR-1910-3p, hsa-miR-1206, hsa-miR-4524a-5p, hsa-miR-7106-5p, hsa-miR-2467-3p, hsa-miR-371b-5p, hsa-miR-4252, hsa-miR-376a-3p, hsa-miR-4430, hsa-miR-107, hsa-miR-328-5p, hsa-miR-4478, hsa-miR-1827, hsa-miR-619-5p, hsa-miR-6749-3p, hsa-miR-371a-5p, hsa-miR-5089-5p, hsa-miR-3652, hsa-miR-891a-3p,
hsa-miR-5693, hsa-miR-373-5p, hsa-miR-122-5p, hsa-miR-744-3p, hsa-miR-4722-5p, hsa-miR-6847-3p, hsa-miR-665, hsa-miR-6816-5p, hsa-miR-124-3p, hsa-miR-103a-3p, hsa-miR-650, hsa-miR-1915-3p, hsa-miR-1306-5p, hsa-miR-4662a-5p, hsa-miR-3929, hsa-miR-4706, hsa-miR-6499-3p, hsa-let-7a-2-3p, hsa-miR-548s, hsa-miR-6814-5p, hsa-miR-582-3p, hsa-miR-4257, hsa-miR-510-3p, hsa-miR-15a-5p, hsa-miR-6840-3p,
hsa-miR-143-5p, hsa-miR-3606-5p, hsa-miR-646, hsa-miR-3180, hsa-miR-7153-5p, hsa-miR-1976, hsa-miR-4310, hsa-let-7c-3p, hsa-miR-6843-3p, hsa-miR-3180-3p, hsa-miR-765, hsa-miR-3926, hsa-miR-6764-5p, hsa-miR-335-5p, hsa-miR-4438, hsa-miR-6771-3p, hsa-miR-6808-5p, hsa-miR-503-5p, hsa-miR-4716-5p, hsa-miR-4279, hsa-miR-3196, hsa-miR-6885-5p, hsa-miR-2277-5p, hsa-miR-1-3p, hsa-miR-146b-5p,
hsa-miR-2116-3p, hsa-let-7g-3p, hsa-miR-1233-3p, hsa-miR-1178-3p
